Organism: Homo sapiens
Source: DoRothEA
Confidence scale: A (highest, curated) to E (lowest, predicted from motifs or co-expression)

Confidence C, positive mode of regulation (46):
- PIK3C2B (phosphatidylinositol-4-phosphate 3-kinase catalytic subunit type 2 beta)
- KIAA0513 (KIAA0513)
- CDYL (chromodomain Y like)
- QTMAN (queuosine-tRNA mannosyltransferase)
- GARNL3 (GTPase activating Rap/RanGAP domain like 3)
- SEPTIN9 (septin 9)
- TIAM2 (TIAM Rac1 associated GEF 2)
- PIK3R1 (phosphoinositide-3-kinase regulatory subunit 1)
- ARHGEF2 (Rho/Rac guanine nucleotide exchange factor 2)
- PACSIN2 (protein kinase C and casein kinase substrate in neurons 2)
- UGT2B17 (UDP glucuronosyltransferase family 2 member B17)
- NFASC (neurofascin)
- DLG1 (discs large MAGUK scaffold protein 1)
- JARID2 (jumonji and AT-rich interaction domain containing 2)
- SLC25A25 (solute carrier family 25 member 25)
- NAV2 (neuron navigator 2)
- DYSF (dysferlin)
- ARHGEF1 (Rho guanine nucleotide exchange factor 1)
- SOX6 (SRY-box transcription factor 6)
- FYN (FYN proto-oncogene, Src family tyrosine kinase)
- PRKCB (protein kinase C beta)
- KSR1 (kinase suppressor of ras 1)
- PHF21A (PHD finger protein 21A)
- ARHGAP6 (Rho GTPase activating protein 6)
- DNM2 (dynamin 2)
- GALNT2 (polypeptide N-acetylgalactosaminyltransferase 2)
- MSI2 (musashi RNA binding protein 2)
- HIP1 (huntingtin interacting protein 1)
- DENND2B (DENN domain containing 2B)
- KDM2B (lysine demethylase 2B)
- PLCG2 (phospholipase C gamma 2)
- ANKRD11 (ankyrin repeat domain 11)
- MEIS1 (Meis homeobox 1)
- HOXB3 (homeobox B3)
- DYRK1A (dual specificity tyrosine phosphorylation regulated kinase 1A)
- FOXP1 (forkhead box P1)
- MITF (melanocyte inducing transcription factor)
- TACC1 (transforming acidic coiled-coil containing protein 1)
- BCOR (BCL6 corepressor)
- TLE3 (TLE family member 3, transcriptional corepressor)
- RARA (retinoic acid receptor alpha)
- ZFPM2 (zinc finger protein, FOG family member 2)
- MAPKAP1 (MAPK associated protein 1)
- MBNL2 (muscleblind like splicing regulator 2)
- NBAS (NBAS subunit of NRZ tethering complex)
- CREBBP (CREB binding lysine acetyltransferase)

Transcription factor: PBX2 (PBX homeobox 2)
